Organism: Mus musculus
Source: miEAA, GO Annotations indirect mature

microRNAs (1):
mmu-miR-7b-5p

microRNA set: sphinganine-1-phosphate aldolase activity (GO:0008117)
